Organism: Mus musculus
Source: Gene Ontology annotations
Aspect: biological process
Evidence codes: IEA electronic annotation; ISO sequence orthology; ISS sequence or structural similarity

Genes annotated directly (3):
- Rtcb (RNA 2',3'-cyclic phosphate and 5'-OH ligase): involved in, IEA; ISO
- Ern1 (endoplasmic reticulum to nucleus signalling 1): involved in, ISS; IEA; ISO
- Zbtb8os (zinc finger and BTB domain containing 8 opposite strand): involved in, ISO

GO term: mRNA splicing, via endonucleolytic cleavage and ligation
Splicing of mRNA substrates via recognition of the folded RNA structure that brings the 5' and 3' splice sites into proximity and cleavage of the RNA at both the 3' and 5' splice sites by an endonucleolytic mechanism, followed by ligation of the exons.
Identifier: GO:0070054
Parent terms: is a RNA splicing, via endonucleolytic cleavage and ligation; is a mRNA processing
